# nfat5

Organism: Homo sapiens
Source: Harmonizome dataset GeneRIF Biological Term Annotations
Set type: biological term
Association: gene-biological term associations from literature-supported statements describing functions of genes
Measurement: association by literature curation

nuclear factor of activated T-cells 5, tonicity-responsive. The product of this gene is a member of the nuclear factors of activated T cells family of transcription factors. Proteins belonging to this family play a central role in inducible gene transcription during the immune response. This protein regulates gene expression induced by osmotic stress in mammalian cells. Unlike monomeric members of this protein family, this protein exists as a homodimer and forms stable dimers with DNA elements. Multiple transcript variants encoding different isoforms have been found for this gene. [provided by RefSeq, Jul 2008] (NCBI Entrez Gene Database, 10725)

Genes (9):
DDX17, CIDEC, CCL2, NFAT5, HSPA1A, PRKCA, DDX5, MIR568, S100A4
